Organism: Danio rerio
Source: Alliance of Genome Resources disease annotations
Evidence codes: IEA electronic annotation

Associated genes (2):
- hpda (4-hydroxyphenylpyruvate dioxygenase a): implicated via orthology, IEA based on HPD (Hsa), Hpd (Dme), Hpd (Mmu)
- hpdb (4-hydroxyphenylpyruvate dioxygenase b): implicated via orthology, IEA based on HPD (Hsa), Hpd (Dme), Hpd (Mmu)

Disease: tyrosinemia type III
A tyrosinemia that has material basis in deficiency of 4-hydroxyphenylpyruvate dioxygenase disrupting the break down of tyrosine.
Identifier: DOID:0050727
Synonyms: 4 hydroxyphenol pyruvic acid oxidase deficiency disease; 4-hydroxyphenylpyruvate dioxygenase deficiencies; 4-hydroxyphenylpyruvate dioxygenase deficiency; 4 hydroxyphenylpyruvate dioxygenase deficiency disease; 4-hydroxyphenylpyruvic acid oxidase deficiency; hereditary tyrosinemia, type III
Parent terms: is a tyrosinemia
